Organism: Mus musculus
Source: Alliance of Genome Resources curated wild-type expression
Aspect: anatomical structure

Genes expressed here (81):
- 0610005C13Rik (RIKEN cDNA 0610005C13 gene): (TS28, RNA in situ)
- Aard (alanine and arginine rich domain containing protein): (TS28, RNA in situ)
- Ace (angiotensin I converting enzyme): (TS28, RNA in situ)
- Acox1 (acyl-Coenzyme A oxidase 1, palmitoyl): (TS28, RNA in situ)
- Acsm1 (acyl-CoA synthetase medium-chain family member 1): (TS28, RNA in situ)
- Adh1 (alcohol dehydrogenase 1 (class I)): (TS28, RNA in situ)
- Afm (afamin): (TS28, RNA in situ)
- Agt (angiotensinogen): (TS28, RNA in situ) PMID:9039002
- Aldh1l1 (aldehyde dehydrogenase 1 family, member L1): (TS28, RNA in situ)
- Apom (apolipoprotein M): (TS28, RNA in situ)
- Aqp1 (aquaporin 1): (TS28, RNA in situ); (TS28, immunohistochemistry); 1 more
- Bdh2 (3-hydroxybutyrate dehydrogenase, type 2): (TS28, RNA in situ)
- Cgref1 (cell growth regulator with EF hand domain 1): (TS28, RNA in situ)
- Cldn6 (claudin 6): (TS28, RNA in situ)
- Cryl1 (crystallin, lambda 1): (TS28, RNA in situ)
- Cyp2j5 (cytochrome P450, family 2, subfamily j, polypeptide 5): (TS28, RNA in situ) PMID:10364221
- Dlst (dihydrolipoamide S-succinyltransferase): (TS28, RNA in situ)
- Eci2 (enoyl-Coenzyme A delta isomerase 2): (TS28, RNA in situ)
- Entpd5 (ectonucleoside triphosphate diphosphohydrolase 5): (TS28, RNA in situ)
- Fbp1 (fructose bisphosphatase 1): (TS28, RNA in situ)
- Fmo2 (flavin containing monooxygenase 2): (TS28, RNA in situ)
- Fxyd2 (FXYD domain-containing ion transport regulator 2): (TS28, RNA in situ)
- Gcm1 (glial cells missing homolog 1): (TS28, knock-in reporter) PMID:12351183
- Gcnt1 (glucosaminyl (N-acetyl) transferase 1, core 2): (TS28, RNA in situ)
- Gk (glycerol kinase): (TS28, RNA in situ)
- Glul (glutamate-ammonia ligase): (TS28, knock-in reporter) PMID:17557305
- Glyctk (glycerate kinase): (TS28, RNA in situ)
- Gm2a (GM2 ganglioside activator protein): (TS28, RNA in situ)
- Gss (glutathione synthetase): (TS28, RNA in situ)
- Gsta1 (glutathione S-transferase, alpha 1 (Ya)): (TS28, RNA in situ)
- Hnf4a (hepatic nuclear factor 4, alpha): (TS28, immunohistochemistry) PMID:18803630; (TS28, RNA in situ) PMID:18803630; 1 more
- Hpgd (hydroxyprostaglandin dehydrogenase 15 (NAD)): (TS28, RNA in situ)
- Hsd3b5 (hydroxy-delta-5-steroid dehydrogenase, 3 beta- and steroid delta-isomerase 5): (TS28, RNA in situ)
- Irx1 (Iroquois homeobox 1): (TS28, RNA in situ) PMID:17875669
- Irx2 (Iroquois homeobox 2): (TS28, RNA in situ) PMID:17875669
- Irx3 (Iroquois related homeobox 3): (TS28, RNA in situ) PMID:17875669
- Lig1 (ligase I, DNA, ATP-dependent): (TS28, RNA in situ)
- Lrp2 (low density lipoprotein receptor-related protein 2): (TS28, RNA in situ)
- Mmrn1 (multimerin 1): (TS28, RNA in situ)
- Napsa (napsin A aspartic peptidase): (TS28, RNA in situ)
- Ndel1 (nudE neurodevelopment protein 1 like 1): (TS28, RNA in situ)
- Nr1h4 (nuclear receptor subfamily 1, group H, member 4): (TS28, RNA in situ)
- Pipox (pipecolic acid oxidase): (TS28, RNA in situ)
- Por (cytochrome p450 oxidoreductase): (TS28, RNA in situ)
- Prnp (prion protein): (TS28, RNA in situ)
- Pter (phosphotriesterase related): (TS28, RNA in situ)
- Slc12a8 (solute carrier family 12 (potassium/chloride transporters), member 8): (TS28, RNA in situ)
- Slc13a1 (solute carrier family 13 (sodium/sulfate symporters), member 1): (TS28, RNA in situ)
- Slc13a3 (solute carrier family 13 (sodium-dependent dicarboxylate transporter), member 3): (TS28, RNA in situ)
- Slc17a3 (solute carrier family 17 (sodium phosphate), member 3): (TS28, RNA in situ)
- Slc18a1 (solute carrier family 18 (vesicular monoamine), member 1): (TS28, RNA in situ)
- Slc22a12 (solute carrier family 22 (organic anion/cation transporter), member 12): (TS28, RNA in situ)
- Slc22a13 (solute carrier family 22 (organic cation transporter), member 13): (TS28, RNA in situ)
- Slc22a19 (solute carrier family 22 (organic anion transporter), member 19): (TS28, RNA in situ)
- Slc22a2 (solute carrier family 22 (organic cation transporter), member 2): (TS28, RNA in situ)
- Slc22a6 (solute carrier family 22 (organic anion transporter), member 6): (TS28, RNA in situ)
- Slc23a1 (solute carrier family 23 (nucleobase transporters), member 1): (TS28, RNA in situ)
- Slc27a2 (solute carrier family 27 (fatty acid transporter), member 2): (TS28, RNA in situ)
- Slc34a1 (solute carrier family 34 (sodium phosphate), member 1): (TS28, RNA in situ)
- Slc35a3 (solute carrier family 35 (UDP-N-acetylglucosamine (UDP-GlcNAc) transporter), member 3): (TS28, RNA in situ)
- Slc3a1 (solute carrier family 3, member 1): (TS28, RNA in situ)
- Slc47a1 (solute carrier family 47, member 1): (TS28, RNA in situ)
- Slc60a2a (solute carrier family 60 member 2A): (TS28, RNA in situ)
- Slc67a1 (solute carrier family 67 member 1): (TS28, RNA in situ)
- Slc6a13 (solute carrier family 6 (neurotransmitter transporter, GABA), member 13): (TS28, RNA in situ)
- Slc6a18 (solute carrier family 6 (neurotransmitter transporter), member 18): (TS28, RNA in situ)
- Slc6a19 (solute carrier family 6 (neurotransmitter transporter), member 19): (TS28, RNA in situ)
- Slc6a20b (solute carrier family 6 (neurotransmitter transporter), member 20B): (TS28, RNA in situ)
- Slc7a13 (solute carrier family 7, (cationic amino acid transporter, y+ system) member 13): (TS28, RNA in situ)
- Slc7a9 (solute carrier family 7 (cationic amino acid transporter, y+ system), member 9): (TS28, RNA in situ)
- Slc9a8 (solute carrier family 9 (sodium/hydrogen exchanger), member 8): (TS28, RNA in situ)
- Slco1a1 (solute carrier organic anion transporter family, member 1a1): (TS28, RNA in situ)
- Slco1a6 (solute carrier organic anion transporter family, member 1a6): (TS28, RNA in situ)
- Slco4c1 (solute carrier organic anion transporter family, member 4C1): (TS28, RNA in situ)
- Sord (sorbitol dehydrogenase): (TS28, RNA in situ)
- Tcn2 (transcobalamin 2): (TS28, RNA in situ)
- Tmt1b (thiol methyltransferase 1B): (TS28, RNA in situ)
- Tnnc1 (troponin C, cardiac/slow skeletal): (TS28, RNA in situ)
- Ttr (transthyretin): (TS28, RNA in situ)
- Ugt2b37 (UDP glucuronosyltransferase 2 family, polypeptide B37): (TS28, RNA in situ)
- Vill (villin-like): (TS28, RNA in situ)

Structure: proximal straight tubule, cortical portion
Identifier: EMAPA:29661
Parent terms: is a renal proximal tubule; part of proximal straight tubule
